# Leiomyosarcoma

Organism: Homo sapiens
Source: Human Phenotype Ontology gene annotations

A smooth muscle connective tissue tumor, which is rare type of cancer that is a malignant neoplasm of smooth muscle. When such a neoplasm is benign, it is called a leiomyoma.

Genes with this phenotype in their diseases (3):
- SDHB (succinate dehydrogenase complex iron sulfur subunit B): Carney triad (ORPHA:139411, very frequent)
- SDHA (succinate dehydrogenase complex flavoprotein subunit A): Carney triad (ORPHA:139411, very frequent)
- SDHC (succinate dehydrogenase complex subunit C): Carney triad (ORPHA:139411, very frequent)

Further genes annotated to more specific terms (28):
AKT1 APC AURKA AXIN2 BAX BRAF BUB1 BUB1B CCND1 CTNNB1 DCC DLC1 EP300 FGFR3 FH FLCN MCC MLH3 NRAS PDGFRL PIK3CA PLA2G2A PTPN12 PTPRJ RAD54B
SRC TLR2 TP53

Identifier: HP:0100243
Parent terms: is a Soft tissue sarcoma
Child terms with annotated genes: Uterine leiomyosarcoma (28); Cutaneous leiomyosarcoma (2)
